steroid hormone binding
Xenopus tropicalis, Gene Ontology annotations

Binding to a steroid hormone.

Identifier: GO:1990239
Parent terms: is a steroid binding; is a hormone binding
Aspect: molecular function
Evidence codes: IEA electronic annotation

Genes annotated directly (1):
- nr3c2 (nuclear receptor subfamily 3 group C member 2): enables, IEA
